# Persistent fetal circulation

Organism: Homo sapiens
Source: Human Phenotype Ontology gene annotations

Systemic desaturation of a liveborn baby resulting from persistent pulmonary hypertension with a patent ductus arteriosus and patent foramen ovale, such that the circulation in postnatal life follows the fetal course.

Genes with this phenotype in their diseases (1):
- UQCRFS1 (ubiquinol-cytochrome c reductase, Rieske iron-sulfur polypeptide 1): mitochondrial complex III deficiency, nuclear type 10 (OMIM:618775, 1/2)

Identifier: HP:0011726
Synonyms: Persistent foetal circulation
Parent terms: is a Abnormal fetal cardiovascular physiology
